Organism: Homo sapiens
Source: Enrichr library PFOCR Pathways 2023
Set type: genes read from a pathway figure of a published paper
Resource: https://pfocr.wikipathways.org/

Genes (12):
- BOC (BOC cell adhesion associated, oncogene regulated)
- FES (FES proto-oncogene, tyrosine kinase)
- FYN (FYN proto-oncogene, Src family tyrosine kinase)
- ILK (integrin linked kinase)
- MET (MET proto-oncogene, receptor tyrosine kinase)
- ROBO2 (roundabout guidance receptor 2)
- ROBO3 (roundabout guidance receptor 3)
- RRAS (RAS related)
- RYK (receptor like tyrosine kinase)
- SEMA7A (semaphorin 7A (JohnMiltonHagen blood group))
- SHH (sonic hedgehog signaling molecule)
- SMO (smoothened, frizzled class receptor)

Gene list: PMC5677515 F3
Study: PMC5677515
